Compounds and their targets, Probes & Drugs
Organism: Homo sapiens

PD228021: MAPT (biochemical pActivity 4.8)
PD228408: MAPT (biochemical pActivity 4.8)
PD228646: MAPT (biochemical pActivity 4.8)
PD228887: MAPT (biochemical pActivity 4.8)
PD229196: MAPT (biochemical pActivity 4.8)
PD229701: MAPT (biochemical pActivity 4.8)
PD229826: MAPT (biochemical pActivity 4.8)
PD231029: MAPT (biochemical pActivity 4.8)
PD231383: MAPT (biochemical pActivity 4.8)
PD232587: MAPT (biochemical pActivity 4.8)
PD233185: MAPT (biochemical pActivity 4.8)
PD233975: MAPT (biochemical pActivity 4.8)
GI-505853: MAPT (biochemical pActivity 4.8); ALDH1A1 (biochemical pActivity 4.85)
WAY-310753: MAPT (biochemical pActivity 4.8); ALOX15 (biochemical pActivity 7.2)
PD227459: MAPT (biochemical pActivity 4.8); AMPC (biochemical pActivity 4.0)
NSC170578: MAPT (biochemical pActivity 4.8); AMPC (biochemical pActivity 6.0); CYP1A2 (biochemical pActivity 6.7)
(-)-Terreic acid: MAPT (biochemical pActivity 4.8); FFP (biochemical pActivity 4.25)
PD230791: MAPT (biochemical pActivity 4.8); FTL (biochemical pActivity 5.4)
PD227075: MAPT (biochemical pActivity 4.8); GAA (biochemical pActivity 4.25)
WAY-297533: MAPT (biochemical pActivity 4.8); GAA (biochemical pActivity 5.85)
PD230949: MAPT (biochemical pActivity 4.8); GFER (biochemical pActivity 5.69)
WAY-311550: MAPT (biochemical pActivity 4.8); HSD17B10 (biochemical pActivity 4.9)
PD232444: MAPT (biochemical pActivity 4.8); KDM4E (biochemical pActivity 4.4)
WAY-322195: MAPT (biochemical pActivity 4.8); KMT2A (biochemical pActivity 4.5); MEN1 (biochemical pActivity 4.5)
WAY-624895: MAPT (biochemical pActivity 4.8); LMNA (biochemical pActivity 4.5); RAB9A (biochemical pActivity 5.8)
PD166480: MAPT (biochemical pActivity 4.8); MGLL (biochemical pActivity 5.85)
WAY-642762: MAPT (biochemical pActivity 4.8); NS1 (biochemical pActivity 4.65)
PD226746: MAPT (biochemical pActivity 4.8); RXFP1 (biochemical pActivity 4.45)
PD231382: MAPT (biochemical pActivity 4.8); TGR (biochemical pActivity 5.5)
WAY-386628: MAPT (biochemical pActivity 4.8); THRB (biochemical pActivity 6.8)
PD227867: MAPT (biochemical pActivity 4.8); THRB (biochemical pActivity 7.55)
PD233322: MAPT (biochemical pActivity 4.8); THRB (biochemical pActivity 8.66); FTL (biochemical pActivity 5.35)
PD231058: MAPT (biochemical pActivity 4.8); TP53 (biochemical pActivity 6.8)
PD229481: MAPT (biochemical pActivity 4.8); TP53 (biochemical pActivity 7.6); GAA (biochemical pActivity 5.05)
PD230741: MAPT (biochemical pActivity 4.8); TSHR (biochemical pActivity 5.5)
PD229950: MAPT (biochemical pActivity 4.82)
PD231245: MAPT (biochemical pActivity 4.82)
PD231510: MAPT (biochemical pActivity 4.82)
PD229538: MAPT (biochemical pActivity 4.82); AMPC (biochemical pActivity 6.5)
PD002266: MAPT (biochemical pActivity 4.82); CYP3A4 (biochemical pActivity 4.9)
